cytoplasmic translational elongation
Bos taurus, Gene Ontology annotations

The successive addition of amino acid residues to a nascent polypeptide chain during protein biosynthesis in the cytoplasm.

Identifier: GO:0002182
Parent terms: is a translational elongation; part of cytoplasmic translation
Child terms with annotated genes: rescue of stalled cytosolic ribosome (27); CAT tailing (1)
Aspect: biological process
Evidence codes: IEA electronic annotation

Genes annotated directly (2):
- F1MH76: involved in, IEA
- RPLP2 (ribosomal protein lateral stalk subunit P2): involved in, IEA

Further genes annotated to more specific terms (27):
SKIC3 UFSP2 SAYSD1 UFL1 HBS1L ELAC1 NEMF CDK5RAP3 RACK1 MRPL58 PELO TRNT1 RNF14 USP10 TCF25 ZNF598 ASCC3 ASCC2 ANKZF1 DDRGK1 KLHDC10 TRIP4 LTN1 PTRH1 RNF25
MTRFR SKIC8
